Cell type: Microvillous cell (mv), Olfactory epithelia
Species: Mus musculus
Database: singleCellBase
Papers: A Population of Navigator Neurons Is Essential for Olfactory Map Formation during the Critical Period
Tissue: Olfactory epithelia

Markers, PMID 30482691 (5):
- Ascl3 (achaete-scute family bHLH transcription factor 3)
- Cftr (CF transmembrane conductance regulator)
- Coch (cochlin)
- Sox9 (SRY (sex determining region Y)-box 9)
- Trpm5 (transient receptor potential cation channel, subfamily M, member 5)
